syndromic X-linked intellectual disability Turner type
Rattus norvegicus, Alliance of Genome Resources disease annotations

A syndromic X-linked intellectual disability characterized by moderate to severe intellectual deficit in boys and moderate intellectual deficit in girls, macrocephaly, and holoprosencephaly present in some cases that has material basis in mutation in the HUWE1 gene on chromosome Xp11.22.

Identifier: DOID:0060811
Synonyms: Brooks-Wisniewski-Brown syndrome; HUWE1-related condition; JMS; Juberg-Marsidi mental retardation syndrome; Juberg-Marsidi syndrome; mental retardation and macrocephaly syndrome
Parent terms: is a syndromic X-linked intellectual disability; is a X-linked recessive disease; is a syndrome; is a Facies; is a Macrocephaly; is a Growth Disorders; is a Muscle Spasticity
Evidence codes: IEA electronic annotation

Associated genes (1):
- Huwe1 (HECT, UBA and WWE domain containing E3 ubiquitin protein ligase 1): implicated via orthology, IEA based on HUWE1 (Hsa)
